Pena Shokeir syndrome type 1
Homo sapiens, Enrichr library Rare Diseases AutoRIF ARCHS4 Predictions

Set type: genes associated with a disease
Resource: https://amp.pharm.mssm.edu/geneshot/

Genes (200):
FITM1, CAND2, VGLL2, C10orf71, USP13, COX6A2, MYOG, SEMA6C, MYH8, ASB2, TMEM38A, FHL1, PPP2R3A, HSPB2-C11orf52, ANKRD2, MYOZ1, ADSS1, RP11-451G4.2, CHRND, CKM, MYOM2, MYOZ3, FBXO40, ACTA1, PPDPFL,
HSPB2, TBX15, PPP1R3A, XIRP2, CHRNA1, MYADML2, CAV3, COQ8A, JPH1, PDE4DIP, ASB11, SGCA, RPL7P3, PDLIM3, CALML6, XIRP1, ART3, BIN1, SRPK3, ACHE, PHKA1, LRRC14B, CLCN1, MYMK, PGAM2,
ATP2A1, CKMT2, UCP3, KLHL30, TNNC2, FHL3, TNNI2, PPP1R3C, SH3BGR, SGCG, CHRNG, MYH3, SIX1, MAP4, ART1, MYOD1, TMEM52, GAMT, NT5C1A, DCAF6, MYH1, AMPD1, CMYA5, TRDN, FYCO1,
DES, DUSP13B, LRRC39, SPEG, ABLIM2, SYPL2, PYGM, TPM2, HSPB3, JPH2, ATP1B4, CASQ1, MB, SMCO1, TCEA3, ADPRHL1, MYOM3, LRRC2, CASQ2, STYXL2, LMOD2, CACNA1S, STAC3, MYBPH, MYF5,
HRC, TXLNB, NRAP, PGM1, PEBP4, CH17-472G23.4, ACTN3, KCNJ12, TNNT1, ENO3, ASB5, RP11-766F14.2, MYLK2, RAPSN, MYH2, SLC25A4, PFKFB1, OBSCN, PERM1, CACNB1, SVIL, RBM24, NEXN, DUSP29, MSS51,
MYOM1, TACC2, POPDC3, SCN4A, MYL1, ASB10, ACTN2, PACSIN3, CA3, TMOD4, AC013461.1, KBTBD12, KLHL41, TNNT3, GYS1, MYF6, NEB, SMPX, MYL11, CORO6, CFL2, KLHL31, SLN, PFKM, TCAP,
KLHL40, HSPB8, MYBPC2, CDH15, LDB3, UNC45B, SMYD1, ITGA7, KLHL38, TNNI1, MYO18B, MYOT, ALPK3, YIPF7, LMCD1, TRIM55, CLTCL1, CACNG1, SMTNL2, SYNPO2L, ABRA, ACTC1, CAVIN4, ITGB1BP2, CYB5R1,
MYPN, TTN, DHRS7C, CAP2, MYBPC1, FBP2, APOBEC2, TRIM54, SRL, RTN2, RPL3L, SETD7, PLPP7, MYH7, CSRP3, TNNC1, PROB1, AGL, PRKAG3, HJV, SHISA4, SMTNL1, ANKRD23, RYR1, MYL6B
